Gene set: Fructose 6-Phosphate
Species: Homo sapiens
Database: Enrichr library Metabolomics Workbench Metabolites 2022
Set type: enzymes and proteins linked to a metabolite
Resource: https://www.metabolomicsworkbench.org/

Genes (15):
- GFPT2 (glutamine--fructose-6-phosphate transaminase 2)
- GNPDA1 (glucosamine-6-phosphate deaminase 1)
- TALDO1 (transaldolase 1)
- PFKL (phosphofructokinase, liver type)
- GPI (glucose-6-phosphate isomerase)
- MPI (mannose phosphate isomerase)
- PFKFB3 (6-phosphofructo-2-kinase/fructose-2,6-biphosphatase 3)
- TKT (transketolase)
- HK3 (hexokinase 3)
- GFPT1 (glutamine--fructose-6-phosphate transaminase 1)
- HK2 (hexokinase 2)
- PFKP (phosphofructokinase, platelet)
- PFKM (phosphofructokinase, muscle)
- FBP2 (fructose-bisphosphatase 2)
- HK1 (hexokinase 1)
